Gene list: DG(18:2(9Z,12Z)/20:3(8Z,11Z,14Z)/0:0)
Species: Homo sapiens
Database: Harmonizome dataset HMDB Metabolites of Enzymes
Link: http://www.hmdb.ca/metabolites/HMDB07256
Set type: metabolite
Association: protein-metabolite associations by manual literature curation
Measurement: association by literature curation

Genes (120):
- AGK (acylglycerol kinase)
- AKAP13 (A-kinase anchoring protein 13)
- ARAF (A-Raf proto-oncogene, serine/threonine kinase)
- ARHGAP29 (Rho GTPase activating protein 29)
- ARHGAP45 (Rho GTPase activating protein 45)
- ARHGEF2 (Rho/Rac guanine nucleotide exchange factor 2)
- ARHGEF28 (Rho guanine nucleotide exchange factor 28)
- AWAT1 (acyl-CoA wax alcohol acyltransferase 1)
- AWAT2 (acyl-CoA wax alcohol acyltransferase 2)
- BRAF (B-Raf proto-oncogene, serine/threonine kinase)
- CDC42BPA (CDC42 binding protein kinase alpha)
- CDC42BPB (CDC42 binding protein kinase beta)
- CDC42BPG (CDC42 binding protein kinase gamma)
- CDIPT (CDP-diacylglycerol--inositol 3-phosphatidyltransferase)
- CDS1 (CDP-diacylglycerol synthase 1)
- CDS2 (CDP-diacylglycerol synthase 2)
- CEL (carboxyl ester lipase)
- CHN1 (chimerin 1)
- CHN2 (chimerin 2)
- CHPT1 (choline phosphotransferase 1)
- CIT (citron rho-interacting serine/threonine kinase)
- DAGLA (diacylglycerol lipase alpha)
- DAGLB (diacylglycerol lipase beta)
- DEF8 (differentially expressed in FDCP 8 homolog)
- DGAT1 (diacylglycerol O-acyltransferase 1)
- DGAT2 (diacylglycerol O-acyltransferase 2)
- DGAT2L6 (diacylglycerol O-acyltransferase 2 like 6)
- DGKA (diacylglycerol kinase alpha)
- DGKB (diacylglycerol kinase beta)
- DGKD (diacylglycerol kinase delta)
- DGKE (diacylglycerol kinase epsilon)
- DGKG (diacylglycerol kinase gamma)
- DGKH (diacylglycerol kinase eta)
- DGKI (diacylglycerol kinase iota)
- DGKK (diacylglycerol kinase kappa)
- DGKQ (diacylglycerol kinase theta)
- DGKZ (diacylglycerol kinase zeta)
- GAL3ST1 (galactose-3-O-sulfotransferase 1)
- GMIP (GEM interacting protein)
- KSR1 (kinase suppressor of ras 1)
- KSR2 (kinase suppressor of ras 2)
- LIPC (lipase C, hepatic type)
- LIPE (lipase E, hormone sensitive type)
- LIPF (lipase F, gastric type)
- LIPG (lipase G, endothelial type)
- LPL (lipoprotein lipase)
- MOGAT1 (monoacylglycerol O-acyltransferase 1)
- MOGAT2 (monoacylglycerol O-acyltransferase 2)
- MOGAT3 (monoacylglycerol O-acyltransferase 3)
- MYO9A (myosin IXA)
- MYO9B (myosin IXB)
- PCYT1A (phosphate cytidylyltransferase 1A, choline)
- PDZD8 (PDZ domain containing 8)
- PGS1 (phosphatidylglycerophosphate synthase 1)
- PITPNM1 (phosphatidylinositol transfer protein membrane associated 1)
- PLCB1 (phospholipase C beta 1)
- PLCB2 (phospholipase C beta 2)
- PLCB3 (phospholipase C beta 3)
- PLCB4 (phospholipase C beta 4)
- PLCD1 (phospholipase C delta 1)
- PLCD3 (phospholipase C delta 3)
- PLCD4 (phospholipase C delta 4)
- PLCE1 (phospholipase C epsilon 1)
- PLCG1 (phospholipase C gamma 1)
- PLCG2 (phospholipase C gamma 2)
- PLCH1 (phospholipase C eta 1)
- PLCH2 (phospholipase C eta 2)
- PLCZ1 (phospholipase C zeta 1)
- PLEKHM1 (pleckstrin homology and RUN domain containing M1)
- PLEKHM1P1 (pleckstrin homology and RUN domain containing M1 pseudogene 1)
- PLEKHM3 (pleckstrin homology domain containing M3)
- PLPP1 (phospholipid phosphatase 1)
- PLPP2 (phospholipid phosphatase 2)
- PLPP3 (phospholipid phosphatase 3)
- PNLIP (pancreatic lipase)
- PNLIPRP1 (pancreatic lipase related protein 1)
- PNLIPRP2 (pancreatic lipase related protein 2 (gene/pseudogene))
- PNLIPRP3 (pancreatic lipase related protein 3)
- PNPLA2 (patatin like domain 2, triacylglycerol lipase)
- PNPLA3 (patatin like domain 3, 1-acylglycerol-3-phosphate O-acyltransferase)
- PNPLA4 (patatin like domain 4, phospholipase and triacylglycerol lipase)
- PRKCA (protein kinase C alpha)
- PRKCB (protein kinase C beta)
- PRKCD (protein kinase C delta)
- PRKCE (protein kinase C epsilon)
- PRKCG (protein kinase C gamma)
- PRKCH (protein kinase C eta)
- PRKCI (protein kinase C iota)
- PRKCQ (protein kinase C theta)
- PRKCZ (protein kinase C zeta)
- PRKD1 (protein kinase D1)
- PRKD2 (protein kinase D2)
- PRKD3 (protein kinase D3)
- RACGAP1 (Rac GTPase activating protein 1)
- RAF1 (Raf-1 proto-oncogene, serine/threonine kinase)
- RAPGEF2 (Rap guanine nucleotide exchange factor 2)
- RASGRP1 (RAS guanyl releasing protein 1)
- RASGRP2 (RAS guanyl releasing protein 2)
- RASGRP3 (RAS guanyl releasing protein 3)
- RASGRP4 (RAS guanyl releasing protein 4)
- RASSF1 (Ras association domain family member 1)
- RASSF5 (Ras association domain family member 5)
- ROCK1 (Rho associated coiled-coil containing protein kinase 1)
- ROCK2 (Rho associated coiled-coil containing protein kinase 2)
- SGMS1 (sphingomyelin synthase 1)
- SGMS2 (sphingomyelin synthase 2)
- SNTG1 (syntrophin gamma 1)
- STAC (SH3 and cysteine rich domain)
- STAC2 (SH3 and cysteine rich domain 2)
- STAC3 (SH3 and cysteine rich domain 3)
- TNS2 (tensin 2)
- TRPC3 (transient receptor potential cation channel subfamily C member 3)
- TRPC6 (transient receptor potential cation channel subfamily C member 6)
- TRPC7 (transient receptor potential cation channel subfamily C member 7)
- UNC13A (unc-13 homolog A)
- UNC13B (unc-13 homolog B)
- UNC13C (unc-13 homolog C)
- VAV1 (vav guanine nucleotide exchange factor 1)
- VAV2 (vav guanine nucleotide exchange factor 2)
- VAV3 (vav guanine nucleotide exchange factor 3)
